Organism: Caenorhabditis elegans
Source: WormEnrichr library GO Biological Process 2018
Set type: genes annotated to a Gene Ontology biological process

Genes (9):
- cdc-14 (Tyrosine-protein phosphatase cdc-14)
- air-2 (Aurora/IPL1-related protein kinase 2)
- lin-5 (Spindle apparatus protein lin-5)
- spd-1 (Protein regulator of cytokinesis 1)
- bir-1 (Chromosomal passenger complex protein bir-1)
- zen-4 (Kinesin-like protein)
- cyk-4 (Rac GTPase-activating protein 1)
- cls-2 (Protein CLASP-2;TOG domain-containing protein)
- tac-1 (Transforming acid coiled-coil-containing protein 1)

Gene list: mitotic spindle elongation (GO:0000022)
